GO term: methyltransferase cap1 activity
Species: Sus scrofa
Database: Gene Ontology annotations
Description: Catalysis of the reaction: a 5'-end (N(7)-methyl 5'-triphosphoguanosine)-ribonucleoside in mRNA or snRNA + S-adenosyl-L-methionine = a 5'-end (N(7)-methyl 5'-triphosphoguanosine)-(2'-O-methyl-ribonucleoside) in mRNA or snRNA + S-adenosyl-L-homocysteine + H+. This activity catalyzes the methylation of the ribose on the first transcribed nucleotide of mRNAs and snRNAs.
Identifier: GO:0004483
Parent terms: is a O-methyltransferase activity; is a RNA methyltransferase activity
Aspect: molecular function
Evidence codes: IBA biological aspect of ancestor; IEA electronic annotation

Genes annotated directly (2):
- CMTR1 (cap methyltransferase 1): enables, IEA; IBA
- CMTR2 (cap methyltransferase 2): enables, IBA
